Relations of Homo sapiens ABRAXAS2 in MSigDB transcription factor motif sets, through Pathway Commons

ABRAXAS2 has its expression controlled by CEBPA; GATA1; MEIS1; PBX1; STAT4.